GO term: cytidine kinase activity
Species: Danio rerio
Database: Gene Ontology annotations
Description: Catalysis of the reaction: ATP + cytidine = ADP + CMP.
Identifier: GO:0043771
Parent terms: is a nucleoside kinase activity
Aspect: molecular function
Evidence codes: IEA electronic annotation; ISS sequence or structural similarity

Genes annotated directly (3):
- uck1 (uridine-cytidine kinase 1): enables, ISS; IEA
- uck2a (uridine-cytidine kinase 2a): enables, ISS; IEA
- uck2b (uridine-cytidine kinase 2b): enables, ISS; IEA
